Organism: Mus musculus (genes given as human orthologs)
Source: Harmonizome dataset MPO Gene-Phenotype Associations
Set type: phenotype
Association: gene-phenotype associations from phenotyping studies of knockout mice
Measurement: association by various assays depending on phenotype

Genes (16):
TTN, BARX2, DES, LDB3, TCAP, LAMC1, CHAT, AR, ITGA7, TTPA, SLC18A3, VEGFA, MYH4, IGHMBP2, ALS2, WASF1

Set: skeletal muscle fiber atrophy
acquired diminution of the size of skeletal muscle fibers associated with wasting as from death and reabsorbtion of cells, diminished cellular proliferation, decreased cellular volume, pressure, ischemia, malnutrition, reduced function or malfunction, or hormonal changes; occurs with age, immobilization, weightlessness, malnutrition or denervation (Mammalian Phenotype Ontology, MP_0009413)
Link: http://www.informatics.jax.org/searches/Phat.cgi?id=MP:0009413
